typhoid fever
Xenopus laevis, Alliance of Genome Resources disease annotations

A primary bacterial infectious disease that is a communicable systemic illness, has material basis in Salmonella enterica subsp enterica serovar Typhi, which is transmitted by ingestion of food or water contaminated with the feces of an infected person. The infection has symptom fever, has symptom diarrhea, has symptom prostration, has symptom headache, has symptom splenomegaly, has symptom liver enlargement, has symptom eruption of rose-colored spots, and has symptom leukopenia.

Identifier: DOID:13258
Synonyms: Abdominal Typhus; Enteric Fever; enteric fevers; Typhoid; Typhoid Fevers; typhoids
Parent terms: is a salmonellosis
Evidence codes: IEA electronic annotation

Associated genes (6):
- lta.L (lymphotoxin alpha L homeolog): implicated via orthology, IEA based on LTA (Hsa)
- cftr.L (cystic fibrosis transmembrane conductance regulator L homeolog): implicated via orthology, IEA based on CFTR (Hsa)
- tnf.S (tumor necrosis factor S homeolog): implicated via orthology, IEA based on TNF (Hsa)
- lta.S (lymphotoxin alpha S homeolog): implicated via orthology, IEA based on LTA (Hsa)
- cftr.S (cystic fibrosis transmembrane conductance regulator S homeolog): implicated via orthology, IEA based on CFTR (Hsa)
- tnf.L (tumor necrosis factor L homeolog): implicated via orthology, IEA based on TNF (Hsa)
